GO term: protein K48-linked deubiquitination
Species: Candidozyma auris
Database: Gene Ontology annotations
Description: A protein deubiquitination process in which a K48-linked ubiquitin chain, i.e. a polymer of ubiquitin formed by linkages between lysine residues at position 48 of the ubiquitin monomers, is removed from a protein.
Identifier: GO:0071108
Parent terms: is a protein deubiquitination
Aspect: biological process
Evidence codes: IEA electronic annotation

Genes annotated directly (1):
- B9J08_003340: acts upstream of or within, IEA
